Organism: Xenopus tropicalis
Source: Alliance of Genome Resources disease annotations
Evidence codes: IEA electronic annotation

Associated genes (1):
- ccdc22 (coiled-coil domain containing 22): implicated via orthology, IEA based on CCDC22 (Hsa)

Disease: Ritscher-Schinzel syndrome 2
A Ritscher-Schinzel syndrome that has material basis in mutation in the CCDC22 gene on chromosome Xp11.
Identifier: DOID:0060572
Synonyms: CCDC22-RELATED CONDITION; RTSC2
Parent terms: is a Ritscher-Schinzel syndrome; is a X-linked recessive disease; is a intellectual disability
